Organism: Saccharomyces cerevisiae S288C
Source: Saccharomyces Genome Database phenotype annotations

Genes whose perturbation gives this phenotype (1):
- STT4 (1-phosphatidylinositol 4-kinase STT4): overexpression, classical genetics, since overexpression is toxic pGALHA-STT4 cells were grown in the presence of glucose PMID:9346907

Phenotype: resistance to chemicals: increased (glucose | wortmannin)
Parent terms: is a resistance to chemicals: increased
